GO term: P-type sodium:potassium-exchanging transporter activity
Species: Caenorhabditis elegans
Database: Gene Ontology annotations
Description: Enables the transfer of a solute or solutes from one side of a membrane to the other according to the reaction: ATP + H2O + Na+(in) + K+(out) = ADP + phosphate + Na+(out) + K+(in).
Identifier: GO:0005391
Synonyms: P-type sodium:potassium-exchanging ATPase activity; sodium/potassium-exchanging ATPase activity; sodium/potassium-transporting ATPase activity; sodium:potassium exchanging ATPase activity; sodium:potassium-exchanging ATPase activity
Parent terms: is a P-type sodium transporter activity; is a P-type potassium transmembrane transporter activity
Aspect: molecular function
Evidence codes: IMP mutant phenotype; ISS sequence or structural similarity

Genes annotated directly (1):
- eat-6 (Sodium/potassium-transporting ATPase subunit alpha): enables, IMP PMID:9704004; ISS PMID:8613772
